Organism: Mus musculus
Source: Alliance of Genome Resources disease annotations
Evidence codes: IEA electronic annotation

Associated genes (2):
- Il10ra (interleukin 10 receptor, alpha): marker via orthology, IEA based on Il10ra (Rno)
- Il10 (interleukin 10): marker via orthology, IEA based on Il10 (Rno)

Further genes annotated to more specific terms (161):
Tango2, Vps35l, Gfap, Tmem163, Hycc2, Abcd2, Rnaset2a, Trim71, Ntf3, L1cam, Hyls1, Cst3, Acsbg1, Sec24d, Rars1, Ftl2-ps, E2f5, 1600014C10Rik, Elovl7, Abcd1, Cwh43, Plp1, Ccdc39, Ufm1, Kif7,
Eif2s3x, Degs1l, Pex5, Eprs1, Rnf220, Myo9a, Polr1c, Acbd5, Eif2b1, Htra1, Wdr81, Hydin, Eif2s2, Nme7, Borcs7, Wipi1, Ak7, Pank3, Wdr45, Reps1, Kif27, gnd, Clcn2, Pla2g6, Cldn11,
Vps11, Trip12, Ppcdc, Tmem63a, Bcan, Polr1d, Eif2s3y, Gprc5b, Hycc1, Ndufab1, Acox1, Add1, Aars1, Abcd3, Notch3, Atp11a, Folr1, Ak9, Acer3, Cfap43, Itgb1, Ak8, Zic3, Zic1, Mal,
Washc5, Polr3b, Hdac6, Sdha, Sncg, Rnaset2b, Mpdz, Acsbg2, p23-ST1, Coasy, Aqp4, Hepacam, Elovl1, Fbp2, Ulk4, inad, Cnp, Hikeshi, Lmnb1, Sncb, Aimp2, Dpysl5, Zic4, Nme5, Nphp3,
Ap1s2, Pank1, Ppara, Crb2, Eif2b3, Eif2s1, Lamb1, Snca, Dars2, Polr1a, Dcakd, P4hb, Hspd1, Pomk, Sox3, Dpcd, Ccdc88c, Polg, Sod2, Aars2, Celsr2, Bok, Smarcc1, Slc35b2, Tubb4a,
Eif2b2, Ccdc85c, Fth1, Mmp2, Crat, Wipi2, nad, Pank4, Mmp9, Eif2b4, Naga, Lsm7, Ccdc22, Eif2b5, Stk36, Acsbg3, Csf1r, Ftl1, Mlc1, Aspa, Tmem67, Aimp1, Tmem106b, Aqp1, Pycr2,
Pank2, Hmgb1, Polr3k, Mboat7, Timp1, Degs1, Gjc2, Nkx6-2, Polr3a, Mmp10, Zfp423

Disease: cerebral degeneration
A brain disease that is characterized by loss of structure or function of neurons, including death of neurons and loss of brain tissue.
Identifier: DOID:1443
Synonyms: brain degeneration
Parent terms: is a brain disease
Child terms with annotated genes: Alpers-Huttenlocher syndrome (2); leukodystrophy (79); hydrocephalus (55); neuroaxonal dystrophy (29)
